Structure: nucleus ruber
Species: Danio rerio
Database: Alliance of Genome Resources curated wild-type expression
Description: Nucleus located in the midbrain tegmentum that controls motor coordination during locomotion.
Identifier: ZFA:0000552
Synonyms: red nucleus
Parent terms: is a tegmental nucleus; part of tegmentum
Aspect: zebrafish anatomy

Genes expressed here (2):
- l1camb (L1 cell adhesion molecule, paralog b): (Adult, RNA in situ) PMID:16098761
- gap43 (growth associated protein 43): (Adult, RNA in situ) PMID:16098761
